Organism: Mus musculus
Source: miEAA, miRBase Seed family mature

microRNAs (1):
mmu-miR-598-5p

microRNA set: CGGUGAU
